Organism: Mus musculus
Source: miEAA, miRWalk GO mature

microRNAs (4):
mmu-miR-19b-3p, mmu-miR-24-3p, mmu-miR-301b-3p, mmu-miR-9-5p

microRNA set: GO0046651 lymphocyte proliferation
